Relations of Saccharomyces cerevisiae TPM1 in curated interaction databases, through Pathway Commons

TPM1 interacts with CMD1 (BioGRID) [PMID 11474067]; ENO1 (BioGRID) [PMID 18982060]; NAB2 (BioGRID) [PMID 19840948]; PCK1 (BioGRID) [PMID 18982060]; TOM1 (BioGRID) [PMID 27552055]; TPI1 (BioGRID) [PMID 18982060]; TPM2 (BioGRID) [PMID 18982060].